Structure: antennal trichoid sensillum at1
Species: Drosophila melanogaster
Database: Alliance of Genome Resources curated wild-type expression
Description: Trichoid sensillum of antennal segment 3 that houses one sensory dendrite, belonging to an olfactory receptor neuron Or67d (Grabe et al., 2016; Gonzales et al., 2021).
Identifier: FBbt:00067030
Synonyms: antennal trichoid sensillum T1
Parent terms: is a trichoid sensillum of antennal segment 3

Genes expressed here (5):
- Or67d (Odorant receptor 67d): (adult stage, in situ reporter) PMID:20551440; (adult stage, in situ reporter) PMID:37283550
- Or47b (Odorant receptor 47b): (adult stage, in situ reporter) PMID:16139208
- Obp83a (Odorant-binding protein 83a): (adult stage, immunohistochemistry) PMID:11754509
- lush (lush): (adult stage, immunohistochemistry) PMID:11754509
- Obp83b (Odorant-binding protein 83b): (adult stage, immunohistochemistry) PMID:11754509
